# Dental Fluorosis, Acquired

Organism: Homo sapiens
Source: Harmonizome dataset DisGeNET Gene-Disease Associations
Set type: disease
Association: gene-disease associations curated from genetic association studies
Measurement: genetic association by data aggregation from genome-wide association and other genetic association studies

Genes (59):
- ACAN (aggrecan)
- ALOX15 (arachidonate 15-lipoxygenase)
- AQP5 (aquaporin 5)
- ATP6V0D2 (ATPase H+ transporting V0 subunit d2)
- BCL2 (BCL2 apoptosis regulator)
- BGLAP (bone gamma-carboxyglutamate protein)
- CALCR (calcitonin receptor)
- CDKN2A (cyclin dependent kinase inhibitor 2A)
- CLCN7 (Cl-/H+ antiporter 7)
- CLU (clusterin)
- COL14A1 (collagen type XIV alpha 1 chain)
- COL1A2 (collagen type I alpha 2 chain)
- COMT (catechol-O-methyltransferase)
- DCX (doublecortin)
- DLX1 (distal-less homeobox 1)
- DLX2 (distal-less homeobox 2)
- DNM1L (dynamin 1L)
- ESR1 (estrogen receptor 1)
- ESR2 (estrogen receptor 2)
- ESRRB (estrogen related receptor beta)
- FIS1 (fission, mitochondrial 1)
- FRZB (frizzled related protein)
- GPR18 (G protein-coupled receptor 18)
- GSTK1 (glutathione S-transferase kappa 1)
- GSTP1 (glutathione S-transferase pi 1)
- HPGDS (hematopoietic prostaglandin D synthase)
- MAPK8 (mitogen-activated protein kinase 8)
- MFN1 (mitofusin 1)
- MGMT (O-6-methylguanine-DNA methyltransferase)
- MIER1 (MIER1 transcriptional regulator)
- MLH1 (mutL homolog 1)
- MMP13 (matrix metallopeptidase 13)
- MMP2 (matrix metallopeptidase 2)
- MMP20 (matrix metallopeptidase 20)
- MMP25 (matrix metallopeptidase 25)
- MMP9 (matrix metallopeptidase 9)
- MPO (myeloperoxidase)
- NFATC1 (nuclear factor of activated T cells 1)
- ODAM (odontogenic, ameloblast associated)
- OSTM1 (osteoclastogenesis associated transmembrane protein 1)
- PRL (prolactin)
- PTH (parathyroid hormone)
- ROS1 (ROS proto-oncogene 1, receptor tyrosine kinase)
- RUNX2 (RUNX family transcription factor 2)
- SACK1H (scaffolding CK1 anchoring protein H)
- SIRT1 (sirtuin 1)
- SLCO6A1 (solute carrier organic anion transporter family member 6A1)
- SMAD3 (SMAD family member 3)
- SOD1 (superoxide dismutase 1)
- SOD2 (superoxide dismutase 2)
- TFIP11 (tuftelin interacting protein 11)
- TGFB1 (transforming growth factor beta 1)
- TGFBR2 (transforming growth factor beta receptor 2)
- TIMP1 (TIMP metallopeptidase inhibitor 1)
- TIMP2 (TIMP metallopeptidase inhibitor 2)
- TNFSF11 (TNF superfamily member 11)
- TP53 (tumor protein p53)
- TUFT1 (tuftelin 1)
- VDR (vitamin D receptor)

Link: https://www.disgenet.org/browser/0/1/0/C0026618
